ABLIM3 (Homo sapiens): relations recorded in curated interaction databases

ABLIM3 interacts with ABI2 (IntAct/BioGRID) [PMID 32296183]; ABRA (BioGRID) [PMID 17194709]; ACTA1 (BioGRID) [PMID 17194709]; ACTC1 (BioGRID/HPRD) [PMID 15337165]; AFDN (BioGRID) [PMID 33961781]; AGMAT (BioGRID) [PMID 33961781]; APEX1 (BioGRID) [PMID 28986522]; ATRX (BioGRID) [PMID 34162889]; BANP (IntAct/BioGRID) [PMID 32296183]; BBS2 (BioGRID) [PMID 33961781]; BBS9 (BioGRID) [PMID 33961781]; BMI1 (IntAct) [PMID 34316702]; BRCA1 (BioGRID) [PMID 25184681, 33961781]; CATSPER1 (IntAct/BioGRID) [PMID 32296183]; CBX8 (IntAct/BioGRID) [PMID 32296183]; CCDC33 (IntAct/BioGRID) [PMID 25416956, 31515488]; CCNH (BioGRID) [PMID 33961781]; CDH1 (BioGRID) [PMID 25468996]; CWF19L2 (IntAct/BioGRID) [PMID 32296183]; EGFR (BioGRID) [PMID 25754235]; GNPDA1 (BioGRID) [PMID 33961781]; GRB2 (IntAct) [PMID 12577067]; HDAC6 (BioGRID) [PMID 35676659]; HIKESHI (IntAct/BioGRID) [PMID 32296183]; IKZF3 (IntAct/BioGRID) [PMID 25416956, 31515488, 32296183].
ABLIM3 interacts with LIMD1 (BioGRID) [PMID 33961781]; MAPT (IntAct) [PMID 35063084]; MCM7 (IntAct) [PMID 23764002]; MNAT1 (BioGRID) [PMID 33961781]; PALMD (IntAct/BioGRID) [PMID 32296183]; PDLIM7 (BioGRID) [PMID 33961781]; SNW1 (IntAct/BioGRID) [PMID 32296183]; SOX2 (BioGRID) [PMID 34732716]; SSX2IP (IntAct/BioGRID) [PMID 25416956]; TARBP1 (BioGRID) [PMID 33961781]; TFIP11 (IntAct/BioGRID) [PMID 32296183]; ZNF426 (BioGRID) [PMID 33961781]; ZNF620 (IntAct/BioGRID) [PMID 32296183].